Curated Gene Ontology annotations of one organism
Evidence codes: EXP inferred from experiment; IDA direct assay; IMP mutant phenotype; ISS sequence or structural similarity

3'-5' DNA helicase activity (molecular function, GO:0043138)
- mph1 (ATP-dependent DNA helicase mph1): enables, ISS

5'-3' DNA helicase activity (molecular function, GO:0043139)
- chl1 (ATP-dependent DNA helicase chl1): enables, ISS

6-methylsalicylate decarboxylase activity (molecular function, GO:0047596)
- patG (6-methylsalicylic acid decarboxylase): enables, IDA PMID:24334092

6-methylsalicylic acid synthase activity (molecular function, GO:0050641)
- patK (6-methylcalicylic acide synthase): enables, ISS PMID:19383676

ATP binding (molecular function, GO:0005524)
- cdc123 (Translation initiation factor eIF2 assembly protein): enables, ISS

ATP hydrolysis activity (molecular function, GO:0016887)
- chl1: enables, ISS
- mph1: enables, ISS
- spb4 (ATP-dependent rRNA helicase spb4): enables, ISS
- rrp3 (ATP-dependent rRNA helicase rrp3): enables, ISS
- ino80 (Chromatin-remodeling ATPase INO80): enables, ISS

NADH dehydrogenase activity (molecular function, GO:0003954)
- cbr1 (NADH-cytochrome b5 reductase 1): enables, ISS

alpha-L-arabinofuranosidase activity (molecular function, GO:0046556)
- abfB (Probable alpha-L-arabinofuranosidase B): enables, ISS

aminopeptidase activity (molecular function, GO:0004177)
- ACLA_079530 (Leucine aminopeptidase 2): enables, ISS

carbamoyl-phosphate synthase (glutamine-hydrolyzing) activity (molecular function, GO:0004088)
- cpa1 (Carbamoyl phosphate synthase arginine-specific small chain): enables, ISS

cutinase activity (molecular function, GO:0050525)
- ACLA_055320 (Probable cutinase 3): enables, ISS
- ACLA_081180 (Probable cutinase 1): enables, ISS

cysteine-type deubiquitinase activity (molecular function, GO:0004843)
- creB (Probable ubiquitin carboxyl-terminal hydrolase creB): enables, ISS

cytochrome-b5 reductase activity, acting on NAD(P)H (molecular function, GO:0004128)
- cbr1: enables, ISS

cytochrome-b5 reductase activity, acting on NADH (molecular function, GO:0090524)
- cbr1: enables, ISS

dol-P-Man:Man(5)GlcNAc(2)-PP-Dol alpha-1,3-mannosyltransferase activity (molecular function, GO:0052925)
- alg3 (Dol-P-Man:Man(5)GlcNAc(2)-PP-Dol alpha-1,3-mannosyltransferase): enables, ISS

endo-1,4-beta-xylanase activity (molecular function, GO:0031176)
- xlnB (Probable endo-1,4-beta-xylanase B): enables, ISS
- xlnA (Probable endo-1,4-beta-xylanase A): enables, ISS
- xlnC (Probable endo-1,4-beta-xylanase C): enables, ISS

epoxide hydrolase activity (molecular function, GO:0004301)
- ACLA_079530: enables, ISS

feruloyl esterase activity (molecular function, GO:0030600)
- faeB (Probable feruloyl esterase B): enables, ISS

galacturan 1,4-alpha-galacturonidase activity (molecular function, GO:0047911)
- pgaI (Probable endopolygalacturonase I): enables, ISS

geranylfarnesyl diphosphate synthase activity (molecular function, GO:0044687)
- oblA (Ophiobolin F synthase oblA): enables, EXP PMID:23324037; enables, EXP PMID:28362483

geranylgeranyl diphosphate synthase activity (molecular function, GO:0004311)
- oblA: enables, EXP PMID:28362483; enables, EXP PMID:23324037

glucan exo-1,3-beta-glucosidase activity (molecular function, GO:0004338)
- exgA (Probable glucan 1,3-beta-glucosidase A): enables, ISS
- exgD (Probable glucan 1,3-beta-glucosidase D): enables, ISS

glutaminase activity (molecular function, GO:0004359)
- cpa1: enables, ISS

iron-sulfur cluster binding (molecular function, GO:0051536)
- nar1 (Cytosolic Fe-S cluster assembly factor nar1): enables, ISS

mRNA dihydrouridine synthase activity (molecular function, GO:0106414)
- dus3 (tRNA-dihydrouridine(47) synthase [NAD(P)(+)]): enables, ISS

magnesium ion binding (molecular function, GO:0000287)
- cdc123: enables, ISS

mannosyl-oligosaccharide 1,2-alpha-mannosidase activity (molecular function, GO:0004571)
- mns1B (Probable mannosyl-oligosaccharide alpha-1,2-mannosidase 1B): enables, ISS

metallocarboxypeptidase activity (molecular function, GO:0004181)
- ecm14 (Inactive metallocarboxypeptidase ecm14): NOT enables, ISS

molybdopterin synthase activity (molecular function, GO:0030366)
- cnxH (Molybdopterin synthase catalytic subunit): contributes to, ISS

monooxygenase activity (molecular function, GO:0004497)
- patI (Cytochrome P450 monooxygenase patI): enables, IDA PMID:19383676
- patH (Cytochrome P450 monooxygenase patH): enables, IDA PMID:19383676

oxidoreductase activity (molecular function, GO:0016491)
- patE (Patulin synthase): enables, ISS PMID:19383676
- patN (Isoepoxydon dehydrogenase patN): enables, ISS PMID:19383676
- patD (Alcohol dehydrogenase patD): enables, ISS PMID:19383676
- patF (Patulin synthesis protein F): enables, ISS PMID:19383676

pectin lyase activity (molecular function, GO:0047490)
- pelA (Probable pectin lyase A): enables, ISS

polygalacturonase activity (molecular function, GO:0004650)
- pgaI: enables, ISS

polynucleotide 5'-hydroxyl-kinase activity (molecular function, GO:0051731)
- grc3 (Polynucleotide 5'-hydroxyl-kinase grc3): enables, ISS

protein folding chaperone (molecular function, GO:0044183)
- cdc123: enables, ISS

protein serine kinase activity (molecular function, GO:0106310)
- bud32 (EKC/KEOPS complex subunit bud32): enables, ISS
- hog1 (Mitogen-activated protein kinase hog1): enables, ISS
- atg1 (Serine/threonine-protein kinase atg1): enables, ISS

signal peptidase activity (molecular function, GO:0009003)
- sec11 (Signal peptidase complex catalytic subunit sec11): enables, ISS

sterol 3-beta-glucosyltransferase activity (molecular function, GO:0016906)
- atg26 (Sterol 3-beta-glucosyltransferase): enables, ISS

ubiquitin-protein transferase activity (molecular function, GO:0004842)
- hulA (Probable E3 ubiquitin-protein ligase hulA): enables, ISS

zinc ion binding (molecular function, GO:0008270)
- ACLA_079530: enables, ISS

Mo-molybdopterin cofactor biosynthetic process (biological process, GO:0006777)
- cnxH: involved in, ISS

arabinose metabolic process (biological process, GO:0019566)
- abfB: involved in, ISS

carbon catabolite repression of transcription (biological process, GO:0045013)
- creC (Probable catabolite repression protein creC): involved in, ISS
- creB: involved in, ISS

eukaryotic translation initiation factor 2 complex assembly (biological process, GO:1905143)
- cdc123: involved in, ISS

iron-sulfur cluster assembly (biological process, GO:0016226)
- nar1: involved in, ISS

patulin biosynthetic process (biological process, GO:0140723)
- patO (FAD-linked oxidoreductase patO): acts upstream of or within, IMP PMID:30680886
- patJ (Probable oxidoreductase patJ): acts upstream of or within, ISS PMID:19383676
- patI: acts upstream of or within, IDA PMID:19383676
- patK: acts upstream of or within, ISS PMID:19383676
- patE: acts upstream of or within, ISS PMID:19383676
- patM (ABC transporter patM): acts upstream of or within, ISS PMID:19383676
- patG: acts upstream of or within, IDA PMID:24334092
- patN: acts upstream of or within, ISS PMID:19383676
- patC (Efflux pump patC): acts upstream of or within, ISS PMID:19383676
- patD: acts upstream of or within, ISS PMID:19383676
- patH: acts upstream of or within, IDA PMID:19383676
- patF: acts upstream of or within, ISS PMID:19383676
- patA (Acetate transporter protein patA): acts upstream of or within, ISS PMID:19383676

pectin catabolic process (biological process, GO:0045490)
- pelA: involved in, ISS
- pgaI: involved in, ISS

peptide catabolic process (biological process, GO:0043171)
- ACLA_079530: involved in, ISS

positive regulation of DNA-templated transcription (biological process, GO:0045893)
- xlnR (Xylanolytic transcriptional activator xlnR): involved in, ISS

positive regulation of patulin biosynthetic process (biological process, GO:0140724)
- patL (Patulin cluster transcription factor patL): acts upstream of or within, ISS PMID:19383676

protein histidyl modification to diphthamide (biological process, GO:0017183)
- cbr1: involved in, ISS

protein maturation (biological process, GO:0051604)
- yae1 (Protein yae1): involved in, ISS

protein transport to vacuole involved in ubiquitin-dependent protein catabolic process via the multivesicular body sorting pathway (biological process, GO:0043328)
- hulA: involved in, ISS

protein ubiquitination (biological process, GO:0016567)
- hulA: involved in, ISS

rRNA processing (biological process, GO:0006364)
- grc3: involved in, ISS

regulation of protein ubiquitination (biological process, GO:0031396)
- creD (Probable HECT-type ubiquitin ligase-interacting protein creD): involved in, ISS

response to unfolded protein (biological process, GO:0006986)
- ACLA_090010 (Endoplasmic reticulum chaperone BiP): involved in, ISS PMID:9370263

tRNA thio-modification (biological process, GO:0034227)
- ncs2 (Cytoplasmic tRNA 2-thiolation protein 2): involved in, ISS

tRNA wobble base 5-methoxycarbonylmethyl-2-thiouridinylation (biological process, GO:0002926)
- cbr1: involved in, ISS

tRNA wobble uridine modification (biological process, GO:0002098)
- ncs2: involved in, ISS

ubiquitin-dependent protein catabolic process (biological process, GO:0006511)
- creB: involved in, ISS

xylan catabolic process (biological process, GO:0045493)
- xlnR: involved in, ISS
- xlnB: involved in, ISS
- xlnA: involved in, ISS
- xlnC: involved in, ISS

Golgi membrane (cellular component, GO:0000139)
- atg9 (Autophagy-related protein 9): located in, ISS

cytoplasm (cellular component, GO:0005737)
- atg26: located in, ISS
- dus3: located in, ISS
- iml2 (Inclusion body clearance protein iml2): located in, ISS
- atg4 (Probable cysteine protease atg4): located in, ISS
- ACLA_079530: located in, ISS
- sfh5 (Phosphatidylinositol transfer protein sfh5): located in, ISS
- bud32: located in, ISS
- cdc123: located in, ISS
- yae1: located in, ISS
- atg1: located in, ISS
- hulA: located in, ISS

cytoplasmic vesicle lumen (cellular component, GO:0060205)
- patJ: located in, ISS

cytoplasmic vesicle membrane (cellular component, GO:0030659)
- atg9: located in, ISS

cytosol (cellular component, GO:0005829)
- patK: is active in, ISS
- patG: is active in, ISS
- ncs2: located in, ISS
- patN: is active in, ISS
- patD: is active in, ISS
- patF: is active in, ISS

endoplasmic reticulum (cellular component, GO:0005783)
- patI: is active in, ISS
- patH: is active in, ISS

endoplasmic reticulum membrane (cellular component, GO:0005789)
- patI: located in, ISS
- sfh5: located in, ISS
- sec11: located in, ISS
- atg9: located in, ISS
- alg3: located in, ISS
- patH: located in, ISS
- atg2 (Autophagy-related protein 2): located in, ISS
- patA: located in, ISS; is active in, ISS

extracellular matrix (cellular component, GO:0031012)
- patE: is active in, ISS

extracellular region (cellular component, GO:0005576)
- ACLA_055320: located in, ISS
- abfB: located in, ISS
- ACLA_081180: located in, ISS
- patE: located in, ISS
- ecm14: located in, ISS
- pgaI: located in, ISS
- xlnB: located in, ISS
- xlnC: located in, ISS
- eglD (AA9 family lytic polysaccharide monooxygenase A): located in, ISS
- pepA (Aspergillopepsin-1): located in, ISS

mitochondrial inner membrane (cellular component, GO:0005743)
- cox16 (Cytochrome c oxidase assembly protein cox16, mitochondrial): located in, ISS

mitochondrial matrix (cellular component, GO:0005759)
- caf17 (Iron-sulfur cluster assembly factor IBA57 homolog, mitochondrial): located in, ISS
- cpa1: located in, ISS

mitochondrial outer membrane (cellular component, GO:0005741)
- cbr1: located in, ISS

molybdopterin synthase complex (cellular component, GO:1990140)
- cnxH: part of, ISS

nucleus (cellular component, GO:0005634)
- dus3: located in, ISS
- iml2: located in, ISS
- atg4: located in, ISS
- chl1: located in, ISS
- ACLA_079530: located in, ISS
- mph1: located in, ISS
- bud32: located in, ISS
- yae1: located in, ISS
- ipi1 (Pre-rRNA-processing protein ipi1): located in, ISS
- patL: is active in, ISS

phagophore assembly site (cellular component, GO:0000407)
- atg4: located in, ISS

phagophore assembly site membrane (cellular component, GO:0034045)
- atg26: located in, ISS
- atg9: located in, ISS
- atg1: located in, ISS
- atg2: located in, ISS

plasma membrane (cellular component, GO:0005886)
- patM: located in, ISS; is active in, ISS
- patC: located in, ISS; is active in, ISS

vacuolar lumen (cellular component, GO:0005775)
- patO: located in, ISS
- patJ: located in, ISS

vacuolar membrane (cellular component, GO:0005774)
- atg8 (Autophagy-related protein 8): located in, ISS
- patM: located in, ISS; is active in, ISS
- patC: located in, ISS; is active in, ISS
- ACLA_028640 (Vacuolar membrane protease): located in, ISS

vacuole (cellular component, GO:0005773)
- patO: is active in, ISS
- patJ: is active in, ISS
- patE: located in, ISS
- ecm14: located in, ISS

Organism: Aspergillus clavatus NRRL 1
